Gene list: regulation of neural retina development (GO:0061074)
Species: Danio rerio
Database: FishEnrichr library GO Biological Process GeneRIF
Set type: genes linked to the term through PubMed papers that mention both

Genes (11):
- dre-mir-9-1 (microRNA 9-1)
- fbl (fibrillarin rRNA 2'-O-methyltransferase)
- foxo4 (forkhead box O4)
- foxo6a (forkhead box O6 a)
- foxo6b (forkhead box O6 b)
- npas4l (neuronal PAS domain protein 4 like)
- ranbp9 (RAN binding protein 9)
- vegfaa (vascular endothelial growth factor Aa)
- wwtr1 (WW domain containing transcription regulator 1)
- yap1 (Yes1 associated transcriptional regulator)
- zic2a (zic family member 2 (odd-paired homolog, Drosophila), a)
